# increased susceptibility to type I hypersensitivity reaction

Organism: Mus musculus
Source: Mouse Genome Informatics, Mammalian Phenotype annotations of single-gene genotypes

greater likelihood of developing a response manifested by localized or generalized reaction that occurs immediately (minutes) after exposure to an antigen to which the person/animal was previously sensitized; it is IgE-mediated, and mast cell activation and degranulation are hallmarks

Genes whose perturbation gives this phenotype (40):
- Adora2b (adenosine A2b receptor): Adora2b<tm1Till>/Adora2b<tm1Till> PMID:17200408
- C3ar1 (complement component 3a receptor 1): C3ar1<tm1Raw>/C3ar1<tm1Raw> PMID:12421977
- Cd276 (CD276 antigen): Cd276<tm1Lpc>/Cd276<tm1Lpc> PMID:26065426
- Cd28 (CD28 antigen): Cd28<tm1Jmg>/Cd28<tm1Jmg> PMID:19398586; Cd28<tm1Mak>/Cd28<tm1Mak> PMID:19398586
- Cd300lf (CD300 molecule like family member F): Cd300lf<tm1Toki>/Cd300lf<tm1Toki> PMID:23123064
- Cish (cytokine inducible SH2-containing protein): Cish<tm1.2Cdon>/Cish<tm1.2Cdon> PMID:23727894
- Dusp1 (dual specificity phosphatase 1): Dusp1<tm1Brv>/Dusp1<tm1Brv> PMID:17636038
- Dusp10 (dual specificity phosphatase 10): Dusp10<tm1Flv>/Dusp10<tm1Flv> PMID:15306813
- Enpp3 (ectonucleotide pyrophosphatase/phosphodiesterase 3): Enpp3<tm1Ktak>/Enpp3<tm1Ktak> PMID:25692702
- Exph5 (exophilin 5): Exph5<tm1Tiz>/Exph5<tm1Tiz> PMID:32240120
- Fcer1a (Fc receptor, IgE, high affinity I, alpha polypeptide): Fcer1a<tm1Knt>/Fcer1a<tm1Knt> PMID:9062348
- Fcer2a (Fc receptor, IgE, low affinity II, alpha polypeptide): Fcer2a<tm1Max>/Fcer2a<tm1Max> PMID:10508270
- Fcgr2b (Fc receptor, IgG, low affinity IIb): Fcgr2b<tm1Ttk>/Fcgr2b<tm1Ttk> PMID:8552190
- Fyn (Fyn proto-oncogene, Src family tyrosine kinase): Fyn<tm1Rmp>/Fyn<tm1Rmp> PMID:11306441
- Hpgds (hematopoietic prostaglandin D synthase): Hpgds<tm1Urad>/Hpgds<tm1Urad> PMID:23624557
- Ighg1 (immunoglobulin heavy constant gamma 1 (G1m marker)): Ighg1<tm1.1Pyu>/Ighg1<+> PMID:23423996; Ighg1<tm1.1Pyu>/Ighg1<tm1.1Pyu> PMID:23423996
- Il13 (interleukin 13): Il13<tm2Anjm>/Il13<tm2Anjm> PMID:10861042
- Il25 (interleukin 25): Il25<tm1.1Cdon>/Il25<tm1.1Cdon> PMID:20154671
- Il4ra (interleukin 4 receptor, alpha): Il4ra<tm2Tch>/Il4ra<tm2Tch> PMID:19770271; Il4ra<tm3.1Tch>/Il4ra<tm3.1Tch> PMID:20392476
- Lilrb4a (leukocyte immunoglobulin-like receptor, subfamily B, member 4A): Lilrb4a<tm1Hrk>/Lilrb4a<tm1Hrk> PMID:11457897
- Lpar2 (lysophosphatidic acid receptor 2): Lpar2<tm1Dgen>/Lpar2<tm1Dgen> PMID:22427635
- Mfsd2b (MFSD2 lysolipid transporter B, sphingolipid): Mfsd2b<tm1a(KOMP)Wtsi>/Mfsd2b<tm1a(KOMP)Wtsi> PMID:29045386
- Milr1 (mast cell immunoglobulin like receptor 1): Milr1<tm1Shib>/Milr1<tm1Shib> PMID:20526344
- Mir21a (microRNA 21a): Mir21a<tm1.1Mer>/Mir21a<tm1.1Mer> PMID:21849676
- Mme (membrane metallo endopeptidase): Mme<tm1Cge>/Mme<tm1Cge> PMID:11145711
- Pip5k1b (phosphatidylinositol-4-phosphate 5-kinase, type 1 beta): Pip5k1b<tm1Tssk>/Pip5k1b<tm1Tssk> PMID:15767368
- Pla2g4a (phospholipase A2, group IVA (cytosolic, calcium-dependent)): Pla2g4a<tm1Tksh>/Pla2g4a<tm1Tksh> PMID:9403692
- Ppia (peptidylprolyl isomerase A): Ppia<tm1Lubn>/Ppia<tm1Lubn> PMID:15308100
- Ptafr (platelet-activating factor receptor): Ptafr<tm1Tksh>/Ptafr<tm1Tksh> PMID:9607919
- Ptgdr2 (prostaglandin D2 receptor 2): Ptgdr2<tm1Tasa>/Ptgdr2<tm1Tasa> PMID:23624557
- Ptger3 (prostaglandin E receptor 3 (subtype EP3)): Ptger3<tm1Sna>/Ptger3<tm1Sna> PMID:23624557
- Ptges (prostaglandin E synthase): Ptges<tm1Aki>/Ptges<tm1Aki> PMID:23624557
- Ptges2 (prostaglandin E synthase 2): Ptges2<tm1Kymm>/Ptges2<tm1Kymm> PMID:23624557
- Rab44 (RAB44, member RAS oncogene family): Rab44<em1Rbrc>/Rab44<em1Rbrc> PMID:32238914
- Rgs13 (regulator of G-protein signaling 13): Rgs13<tm1Drue>/Rgs13<tm1Drue> PMID:18026105
- Rgs3 (regulator of G-protein signaling 3): Rgs3<tm1Ndul>/Rgs3<tm1Ndul> PMID:24077945
- Stard7 (StAR related lipid transfer domain containing 7): Stard7<tm1a(EUCOMM)Wtsi>/Stard7<+> PMID:25980009
- Tbxa2r (thromboxane A2 receptor): Tbxa2r<tm1Sna>/Tbxa2r<tm1Sna> PMID:23624557
- Tnfrsf1a (tumor necrosis factor receptor superfamily, member 1a): Tnfrsf1a<tm1Blt>/Tnfrsf1a<tm1Blt> PMID:15366373
- Trpm4 (transient receptor potential cation channel, subfamily M, member 4): Trpm4<tm1.1Mfre>/Trpm4<tm1.1Mfre> PMID:17293867

Identifier: MP:0005596
Synonyms: decreased resistance to anaphylactic shock; decreased resistance to anaphylaxis; decreased resistance to immediate type hypersensitivity; decreased resistance to type I hypersensitivity reaction; increased susceptibility to allergic response; increased susceptibility to anaphylactic shock
Parent terms: is a abnormal type I hypersensitivity reaction; is a increased acute inflammation
